Organism: Gallus gallus
Source: Gene Ontology annotations
Aspect: molecular function
Evidence codes: IBA biological aspect of ancestor; IEA electronic annotation

Genes annotated directly (5):
- PFKFB1 (6-phosphofructo-2-kinase/fructose-2,6-biphosphatase 1): enables, IBA; IEA
- PFKFB2 (6-phosphofructo-2-kinase/fructose-2,6-biphosphatase 2): enables, IEA; IBA
- PFKFB3 (6-phosphofructo-2-kinase/fructose-2,6-biphosphatase 3): enables, IBA
- Q91348: enables, IEA; IBA
- TIGAR (TP53 induced glycolysis regulatory phosphatase): enables, IEA; IBA

GO term: fructose-2,6-bisphosphate 2-phosphatase activity
Catalysis of the reaction: D-fructose 2,6-bisphosphate + H2O = D-fructose-6-phosphate + phosphate.
Identifier: GO:0004331
Parent terms: is a sugar-phosphatase activity
